# decreased cell population growth following spore germination

Organism: Schizosaccharomyces pombe
Source: PomBase single-locus phenotype annotations

A cell population phenotype in which cell population growth is decreased following spore germination, resulting in the formation of a smaller colony than normal in a given amount of time.

Genes whose perturbation gives this phenotype (8):
- sod1 (superoxide dismutase Sod1): sod1delta (deletion, cell growth assay) PMID:16299000
- mse1 (glutamyl--tRNA (Glu) ligase Mse1): mse1+ (wild_type, Overexpression, cell growth assay) PMID:19502729
- ned1 (lipin, phosphatidate phosphatase Ned1): ned1delta (deletion, cell growth assay) PMID:12376568
- rad50 (DNA repair protein Rad50): rad50delta (deletion, cell growth assay) PMID:18388861
- lem2 (LEM domain nuclear inner membrane protein Heh1/Lem2): lem2delta (deletion, cell growth assay) PMID:28242692
- vps4 (AAA family ATPase Vps4): vps4delta (deletion, cell growth assay) PMID:28242692
- mre11 (Mre11 nuclease): mre11delta (deletion, cell growth assay) PMID:18388861
- ryh1 (Rab family GTPase Ryh1): ryh1delta (deletion, cell growth assay) PMID:2112088

Identifier: FYPO:0000278
Synonyms: reduced cell population growth following spore germination
Parent terms: is a decreased cell population growth
